Organism: Danio rerio
Source: FishEnrichr library GO Molecular Function 2018
Set type: genes annotated to a Gene Ontology molecular function

Genes (298):
zgc:112998, hoxc3a, mef2ab, si:dkey-240n22, znf1162, hoxa3a, si:ch1073-127d16, LOC100329723, LOC100537032, znf1168, LOC100534765, kdm6a, si:ch73-266f23, nfat5b, znf1046, myf5, batf3, jdp2a, myef2, si:dkey-262g12, si:ch211-223a21, zgc:173705, znf1179, hsf5, zgc:110821,
nfatc1, fosl1b, si:ch211-162i8, si:ch211-235i11, tcf3b, znf1153, junbb, si:ch73-299h12, hoxd3a, LOC100536649, pitx1, zgc:173624, zgc:136308, zgc:113209, zgc:172128, znf1072, si:ch73-40a17, nr4a2b, si:dkey-253d23, yy1a, znf1070, si:ch73-221f6, si:zfos-44a5, znf1010, LOC103911606,
nr4a3, zgc:171901, mespaa, LOC100537400, LOC100332458, ssbp3b, LOC100333012, fosl2, hsf4, zgc:194336, zgc:113119, LOC100535286, pdx1, june, kdm6bb, si:ch73-302a13, si:ch211-130m23, mespbb, znf1177, msgn1, si:dkeyp-104f11, jun, npas4a, rfx3, rfx2,
gata5, znf1040, zgc:174314, hoxb2a, LOC101886047, LOC100149352, pitx2, LOC101885678, nfatc3a, tcf3a, mespba, mef2cb, zgc:174263, LOC571865, LOC100330321, si:dkey-256i11, myod1, znf989, znf1159, LOC100537584, gb:am422109, nrf1, si:dkey-226l10, ssbp2b, npas4b,
tbpl1, gata3, rfx5, LOC100332070, jdp2b, si:dkey-66i24, znf1161, znf1005, drl, si:ch211-110e21, znf1181, gb:ai877918, znf1069, batf, LOC100536587, zgc:174315, zgc:112977, LOC101882721, myog, mef2d, LOC100537572, LOC108184006, mef2b, si:dkeyp-35e5, si:ch73-144d13,
zgc:165515, LOC101883230, si:dkey-30f3, bptf, zgc:162936, znf1064, LOC103909914, znf1187, znf1053, znf1160, zgc:162962, mef2aa, LOC101883087, zgc:174653, znf1154, fezf2, LOC100333031, ddit3, nfatc2a, zbtb7b, ssbp3a, znf1144, gata6, atf3, znf143b,
LOC100535113, si:ch211-222k6, si:ch211-161m3, znf1073, pitx3, rfx6, zgc:173714, tbx5a, LOC100538196, si:dkey-23i12, nr6a1a, znf1077, znf1008, myf6, LOC100329258, LOC100330167, zgc:162958, gata4, hoxb3a, LOC100538179, si:ch211-210b2, znf1061, zgc:174696, LOC100537431, znf1066,
mespab, si:dkey-18a10, znf1078, rfx1b, LOC100535385, si:rp71-1h20, rfx1a, LOC101884850, znf1002, zgc:174310, znf1041, si:ch211-212k5, znf1184, si:dkey-261j4, zgc:171727, znf971, LOC100536030, zgc:173702, gata2a, LOC100150619, jund, wu:fe17e08, hoxa2b, LOC101887036, ssbp4,
LOC100001242, LOC108181150, LOC101884482, si:ch211-276c2, mef2ca, hsf2, LOC100537377, znf407, si:dkeyp-53d3, si:ch211-241e1, kdm6ba, zgc:163077, LOC572670, znf569l, LOC101885996, znf1059, si:dkey-237m9, gmeb1, med8, fosb, LOC100536312, znf16l, nfatc3b, zfhx4, tcf12,
zgc:113348, zgc:110158, LOC103911588, LOC108183429, zgc:153116, LOC569391, zgc:175284, zgc:173726, fosaa, zgc:162972, LOC100534908, znf1147, LOC557537, gcfc2, zgc:113343, LOC101882607, LOC100001832, zgc:171551, junba, LOC100534892, znf1178, gata2b, LOC101883642, paxbp1, fosab,
si:dkey-77f5, si:ch211-226o13, tbp, LOC101883936, nr4a1, LOC100536609, zgc:162948, znf1079, tbpl2, LOC100148620, si:dkey-15h8, zgc:113294, znf1043, zgc:101130, zgc:174704, si:dkey-111k8, znf1157, yy1b, hsf1, si:ch73-386h18, zgc:171673, nfatc4, znf1068, LOC108183430, LOC100536348,
LOC100332787, si:ch211-59d15, gata1a, znf45l, znf982, zfhx3b, zgc:113295, znf1169, LOC100537891, nfyc, zgc:193790, nr6a1b, nr4a2a, si:ch73-367f21, kdm6al, gata1b, si:dkeyp-2e4, fosl1a, LOC101884528, si:ch211-153j24, rfx4, nfat5a, znf1173

Gene set: core promoter proximal region sequence-specific DNA binding (GO:0000987)
